# positive regulation of amyloid precursor protein catabolic process

Organism: Sus scrofa
Source: Gene Ontology annotations
Aspect: biological process
Evidence codes: IEA electronic annotation

Any process that activates or increases the frequency, rate or extent of amyloid precursor protein catabolic process.

Genes annotated directly (3):
- EPHA4 (EPH receptor A4): involved in, IEA
- EFNA3 (ephrin A3): involved in, IEA
- AGER (advanced glycosylation end-product specific receptor): involved in, IEA

Further genes annotated to more specific terms (10):
- CHRNA7 (cholinergic receptor nicotinic alpha 7 subunit)
- RECK (reversion inducing cysteine rich protein with kazal motifs)
- CLU (clusterin)
- SLC2A13 (solute carrier family 2 member 13)
- TNF (tumor necrosis factor)
- ABCG1 (ATP binding cassette subfamily G member 1)
- CASP3 (caspase 3)
- GSK3A (glycogen synthase kinase 3 alpha)
- GSAP (gamma-secretase activating protein)
- IFNG (interferon gamma)

Identifier: GO:1902993
Synonyms: positive regulation of amyloid precursor protein breakdown; positive regulation of amyloid precursor protein catabolism; positive regulation of amyloid precursor protein degradation; positive regulation of APP catabolic process; positive regulation of APP catabolism; up regulation of amyloid precursor protein breakdown
Parent terms: is a positive regulation of protein metabolic process; is a regulation of amyloid precursor protein catabolic process
Regulates: positively regulates amyloid precursor protein catabolic process
Child terms with annotated genes: positive regulation of amyloid-beta formation (11)
